Organism: Homo sapiens
Source: Probes & Drugs

Targets (4):
- DRD2 (dopamine receptor D2): biochemical pActivity 6.01
- HTR1A (5-hydroxytryptamine receptor 1A): biochemical pActivity 7.62
- HTR2A (5-hydroxytryptamine receptor 2A): biochemical pActivity 5.47
- HTR7 (5-hydroxytryptamine receptor 7): biochemical pActivity 7.2; cellular pActivity 7.94

Compound: PD092863
